regulation of extracellular matrix disassembly
Homo sapiens, miEAA, miRPathDB GO Biological process mature

microRNAs (10):
hsa-miR-145-5p, hsa-miR-146a-5p, hsa-miR-199a-5p, hsa-miR-200b-3p, hsa-miR-214-3p, hsa-miR-29b-3p, hsa-miR-4467, hsa-miR-5003-5p, hsa-miR-663a, hsa-miR-9-5p
